# normal cellular leucine level

Organism: Schizosaccharomyces pombe
Source: PomBase single-locus phenotype annotations

A cell phenotype observed in the vegetative growth phase of the life cycle in which the amount of L-leucine measured in the cell is normal (i.e. indistinguishable from wild type).

Genes whose perturbation gives this phenotype (4):
- atg22 (vacuolar amino acid transmembrane transporter Atg22): atg22delta (deletion, Substance quantification) PMID:21307582
- tsc1 (Rheb GAP, hamartin Tsc1): tsc1delta (deletion, Substance quantification) PMID:14718525
- tsc2 (Rheb GAP, tuberin Tsc2): tsc2delta (deletion, Substance quantification) PMID:14718525
- vma1 (V-type ATPase V1 domain-containing subunit A): vma1delta (deletion, Substance quantification) PMID:19734666

Identifier: FYPO:0001640
Synonyms: normal cellular L-leucine level; normal cellular leucine level during vegetative growth; normal level of leucine in cell
Parent terms: is a normal level of substance in cell during vegetative growth
Child terms with annotated genes: normal vacuolar leucine level (2)
